primary ciliary dyskinesia 54
Homo sapiens, Alliance of Genome Resources disease annotations

A primary ciliary dyskinesia characterized by a mild respiratory phenotype including rhinitis, sinusitis, asthma, and bronchiectasis that has material basis in compound heterozygous mutation in the CFAP54 gene on chromosome 12q23. Some abnormalities of spermatozoa have been reported, but their effect on male fertility is unclear.

Identifier: DOID:0070767
Synonyms: CILD54
Parent terms: is a autosomal recessive disease; is a primary ciliary dyskinesia
Evidence codes: IAGP association of genotype and phenotype

Associated genes (1):
- CFAP54 (cilia and flagella associated protein 54): implicated, IAGP
